# NR2C2 (nuclear receptor subfamily 2 group C member 2)

Organism: Homo sapiens
Source: ChEA3 tissue library, upper GI
Content: genes co-expressed with the factor in samples of this tissue

Co-expressed genes (300):
FZD4, GNPTAB, TGFBR1, SYNE3, RABGGTB, FOXO3B, DOCK1, H4C5, IGF2R, DDX39B, EIF4EBP2, STAT5B, ZMYM2, PPP1R16B, HTT, SERPINA5, LRP1, VIT, BLTP3A, BLTP2, RP11-295K3.1, ZFYVE9, PTPRS, SIAE, P2RY12,
GUCA1B, NPM1P14, PCDHGA7, EDEM1, VMP1, CYP2D8P, RBMX, MPRIPP1, LGMNP1, SPATA31F1, FSHR, RAP2CP1, OR13D1, NUS1P3, ACTN4P1, RP11-173E2.1, GJD3, KLF13, AC104131.1, HAUS6P1, CD5, PKD1P5, RHOQP3, FEM1B, NOP53,
ANO2, RAPH1, NBPF10, WBP1, UBAP2, RPS13P2, MTND4LP30, MRC1, LAMA2, RNF169, RACK1, TMEM63C, RPS4XP22, HIPK3, VPS13D, GIMAP8, TRO, HPS6, IL6R, RAPGEF5, ZNF75A, SACS, KBTBD4, SCAND3, PCNX1,
NSD1, RP11-701H24.9, ENO1P4, ADCY9, LNPEP, HUWE1, RP11-295B17.6, AC255361.1, MUS81, NOP56, RPL3, MTND5P12, EIF4A2, RP11-514O12.4, LAMC1, DOCK4, GNL3, USP24, KDR, KCNAB1, DOCK6, DOCK9, AP000563.2, SLC36A1, DKC1,
WDFY3, TAF1D, BIRC6, HNRNPLP2, RCC2P4, MTRNR2L4, RP11-805F19.4, UBR4, HMGN2P3, PODXL, FAM120A2P, USP34, AOX1, FOSL2, EIF4G2, SETP5, C3, NACC2, EEF1A1P5, HERC1, DMXL1, CDS2, NRGN, H2AC4, NOP58,
UBE4B, MGAT5, CSKMT, NOTCH2, CCAR1, TMC5, MACF1, RALGAPA2, ADAM15, CDC42BPB, UBAP2L, RANBP1, DENND4C, USP9X, PHB2, RPL23A, DNM1P47, HES7, RPL4, EWSR1, ATP2B4, FSD2, TGFBR2, CTC1, ADCY3,
ITGAV, FBXO31, SNHG32, MTCO1P12, AC090498.1, SORT1, SAP30L, RP11-490H24.5, CPD, RP11-101E3.5, HINT3, FRYL, UTRN, ABCA1, CH17-64J14.4, EPAS1, SETDB1, AMBRA1, PLXNA4, H4C16, A2M, HSPG2, CLTC, TRIM39, SPTBN1,
UBR5, ATL3, SUSD1, MGAT4B, FPR3, TMEM181, ACP2, CDC5L, TBC1D16, SNX19, CTD-2207O23.12, F8A2, TMEM107, AFF4, HS6ST1P1, TEX101, RP11-665C16.9, SETX, GBP2, RPL21, SSH2, YY1AP1, HECTD1, KLHL11, SPTLC2,
SHC3, DPP9, LAMB1, PANK3, ABLIM1, TRAK2, GLUL, ZXDA, MED13L, PCDHGA11, CTNNB1, H2AC21, KMT2D, RP11-488L18.4, IGSF9B, SH3D19, DENND11, ZNF638, EEF1A1P38, SBNO2, MAOB, DDX3X, RBL2, PKP4, COL12A1,
RPL17, RASA1, FAT1, ZCCHC14, PTAR1, ELK4, HIPK1, ZNF429, PPP1R12B, TSPAN11, SPTAN1, TMEM170B, FASTKD4, C19orf48P, VWF, KCNMB3P1, FCGR2C, STAT3, PTPRB, HIPK2, KCNMA1, CUL9, ZNF460, CD163, IL6ST,
PRMT3, ADGRA2, ATL2, CPA3, GGT1, CD93, ABHD6, AKAP3, PIK3R3, DYNC1H1, ATP11B, PLCG2, RP11-548K23.11, ADD1, DGKH, NDUFS7, RNF213, RP11-887P2.3, ACP5, AAK1, AHNAK, FAM168B, PPP1CB, KMT2C, USP31,
CLIC4, ACOX1, FMN1, RPL7P9, ACACA, UST, AGO2, AP004289.2, SMG1, NDST1, RANBP2, F13A1, LIFR, PCGF5, CTD-2319I12.10, ARHGEF12, CTB-78O21.1, SLC22A23, AMOTL1, ZNF106, MTND2P28, H2AC11, CEP192, ZNF783, RP1-37M3.8
